GO term: calcium ion homeostasis
Species: Saccharomyces cerevisiae S288C
Database: Gene Ontology annotations
Description: Any process involved in the maintenance of an internal steady state of calcium ions within an organism or cell.
Identifier: GO:0055074
Synonyms: regulation of calcium ion concentration
Parent terms: is a monoatomic cation homeostasis; is a inorganic ion homeostasis
Child terms with annotated genes: intracellular calcium ion homeostasis (23)
Aspect: biological process
Evidence codes: IEA electronic annotation; IGI genetic interaction; IMP mutant phenotype

Genes annotated directly (3):
- FLC2 (flavin adenine dinucleotide transporter FLC2): involved in, IMP PMID:25573187
- MCO10 (Mco10p): acts upstream of or within, IGI with ATP19 PMID:36882574; IMP PMID:36882574
- PMC1 (calcium-transporting ATPase PMC1): involved in, IEA

Further genes annotated to more specific terms (22):
CCC1, CSG2, ECM27, ENA1, ENA2, ENA5, GDT1, NYV1, PGM2, PMR1, SPF1, TRK1, TRK2, VAM3, VAM7, VCX1, VMA2, VNX1, VTI1, YCX1, YNR021W, YPK9
